Set: increased circulating ferritin level
Species: Mus musculus (genes given as human orthologs)
Database: Harmonizome dataset MPO Gene-Phenotype Associations
Description: elevated concentration in the blood of ferritin, a ubiquitous intracellular protein that stores iron and releases it in a controlled fashion; some ferritin is also found in the blood and is measured in tests for overall iron levels, anemia and chronic diseases (Mammalian Phenotype Ontology, MP_0011890)
Link: http://www.informatics.jax.org/searches/Phat.cgi?id=MP:0011890
Set type: phenotype
Association: gene-phenotype associations from phenotyping studies of knockout mice
Measurement: association by various assays depending on phenotype

Genes (8):
CP, FTH1, TFR2, FOXP2, HMOX1, SLC40A1, HAMP, IREB2
